Disease: Familial Thoracic Aortic Aneurysm 9
Species: Rattus norvegicus
Database: Rat Genome Database disease ontology annotations
Identifier: DOID:9006654
Synonyms: AAT9; MFAP5-related condition
Parent terms: is a thoracic aortic aneurysm
Evidence codes: ISO sequence orthology

Genes annotated directly (1):
- Mfap5 (microfibril associated protein 5): ISO from OMIM; ISO from ClinVar PMID:25434006
